Organism: Homo sapiens
Source: miEAA, miRPathDB Reactome mature

microRNAs (10):
hsa-miR-3945, hsa-miR-6855-3p, hsa-miR-134-5p, hsa-miR-193b-3p, hsa-miR-888-3p, hsa-miR-4513, hsa-miR-4253, hsa-miR-6765-5p, hsa-miR-3118, hsa-miR-6862-5p

microRNA set: Polymerase switching on the C-strand of the telomere
